Organism: Homo sapiens
Source: Harmonizome dataset DGIdb Drug Targets 2026
Set type: drug
Association: protein-drug associations by data aggregation and curation
Measurement: association by data aggregation

Genes (17):
- HUS1 (HUS1 checkpoint clamp component)
- CES2 (carboxylesterase 2)
- IMPDH2 (inosine monophosphate dehydrogenase 2)
- PRTN3 (proteinase 3)
- EPO (erythropoietin)
- IMPDH1 (inosine monophosphate dehydrogenase 1)
- IL12A (interleukin 12A)
- IL15 (interleukin 15)
- CYP2C8 (cytochrome P450 family 2 subfamily C member 8)
- CES1 (carboxylesterase 1)
- UGT1A7 (UDP glucuronosyltransferase family 1 member A7)
- ITGAL (integrin subunit alpha L)
- ITGB2 (integrin subunit beta 2)
- CSF2 (colony stimulating factor 2)
- TNF (tumor necrosis factor)
- PTGER2 (prostaglandin E receptor 2)
- AR (androgen receptor)

Gene list: MYCOPHENOLATE MOFETIL
Link: https://dgidb.org/results?searchType=drug&searchTerms=MYCOPHENOLATE MOFETIL
